Compounds and their targets, DrugCentral
Organism: Solanum lycopersicum

masoprocol: Fatty acid hydroperoxide lyase, chloroplastic (HPL; pIC50 4.3; enzyme)
miconazole: Fatty acid hydroperoxide lyase, chloroplastic (HPL; pIC50 4.19; enzyme)
